GO term: regulation of cell development
Species: Homo sapiens
Database: Gene Ontology annotations
Description: Any process that modulates the rate, frequency or extent of the progression of the cell over time, from its formation to the mature structure. Cell development does not include the steps involved in committing a cell to a specific fate.
Identifier: GO:0060284
Parent terms: is a regulation of cell differentiation
Regulates: regulates cell development
Child terms with annotated genes: positive regulation of cell development (361); negative regulation of cell development (227); regulation of eye photoreceptor cell development (2); regulation of skeletal muscle fiber development (10); regulation of neurogenesis (282); regulation of cardiac muscle fiber development (1); negative regulation of respiratory burst involved in inflammatory response (4); regulation of chondrocyte development (4); regulation of establishment of blood-brain barrier (3); regulation of endothelial cell development (18); regulation of cell maturation (17); regulation of hemopoiesis (373); regulation of intestinal epithelial cell development (2); regulation of cardiac myofibril assembly (1); regulation of oogenesis (1); regulation of type B pancreatic cell development (9)
Aspect: biological process
Further genes annotated only to more specific terms: 694
Evidence codes: IEA electronic annotation

Genes annotated directly (3):
- ATG7 (autophagy related 7): involved in, IEA
- DUSP10 (dual specificity phosphatase 10): involved in, IEA
- QKI (QKI, KH domain containing RNA binding): involved in, IEA
